PC(20:3(5Z,8Z,11Z)/20:3(8Z,11Z,14Z))
Homo sapiens, Harmonizome dataset HMDB Metabolites of Enzymes

Link: http://www.hmdb.ca/metabolites/HMDB08377
Set type: metabolite
Association: protein-metabolite associations by manual literature curation
Measurement: association by literature curation

Genes (77):
- ABCB4 (ATP binding cassette subfamily B member 4)
- APOA5 (apolipoprotein A5)
- ARFGAP1 (ARF GTPase activating protein 1)
- ATP10A (ATPase phospholipid transporting 10A (putative))
- ATP10B (ATPase phospholipid transporting 10B (putative))
- ATP10D (ATPase phospholipid transporting 10D (putative))
- ATP11A (ATPase phospholipid transporting 11A)
- ATP11B (ATPase phospholipid transporting 11B (putative))
- ATP11C (ATPase phospholipid transporting 11C (ATP11C blood group))
- ATP8A1 (ATPase phospholipid transporting 8A1)
- ATP8A2 (ATPase phospholipid transporting 8A2)
- ATP8B1 (ATPase phospholipid transporting 8B1)
- ATP8B2 (ATPase phospholipid transporting 8B2)
- ATP8B3 (ATPase phospholipid transporting 8B3)
- ATP8B4 (ATPase phospholipid transporting 8B4 (putative))
- ATP9A (ATPase phospholipid transporting 9A)
- BDH1 (3-hydroxybutyrate dehydrogenase 1)
- CEPT1 (choline/ethanolamine phosphotransferase 1)
- CHKA (choline kinase alpha)
- CHPT1 (choline phosphotransferase 1)
- CLC (Charcot-Leyden crystal galectin)
- LCAT (lecithin-cholesterol acyltransferase)
- LPCAT1 (lysophosphatidylcholine acyltransferase 1)
- LPCAT2 (lysophosphatidylcholine acyltransferase 2)
- LPCAT3 (lysophosphatidylcholine acyltransferase 3)
- LRAT (lecithin retinol acyltransferase)
- LYPLA1 (lysophospholipase 1)
- LYPLA2 (lysophospholipase 2)
- MOGAT2 (monoacylglycerol O-acyltransferase 2)
- PCTP (phosphatidylcholine transfer protein)
- PCYT1A (phosphate cytidylyltransferase 1A, choline)
- PCYT1B (phosphate cytidylyltransferase 1B, choline)
- PEBP1 (phosphatidylethanolamine binding protein 1)
- PEBP4 (phosphatidylethanolamine binding protein 4)
- PEMT (phosphatidylethanolamine N-methyltransferase)
- PITPNA (phosphatidylinositol transfer protein alpha)
- PITPNB (phosphatidylinositol transfer protein beta)
- PITPNM1 (phosphatidylinositol transfer protein membrane associated 1)
- PITPNM2 (phosphatidylinositol transfer protein membrane associated 2)
- PITPNM3 (PITPNM family member 3)
- PLA2G10 (phospholipase A2 group X)
- PLA2G12A (phospholipase A2 group XIIA)
- PLA2G12B (phospholipase A2 group XIIB)
- PLA2G15 (phospholipase A2 group XV)
- PLA2G1B (phospholipase A2 group IB)
- PLA2G2A (phospholipase A2 group IIA)
- PLA2G2C (phospholipase A2 group IIC)
- PLA2G2D (phospholipase A2 group IID)
- PLA2G2E (phospholipase A2 group IIE)
- PLA2G2F (phospholipase A2 group IIF)
- PLA2G3 (phospholipase A2 group III)
- PLA2G4A (phospholipase A2 group IVA)
- PLA2G4B (phospholipase A2 group IVB)
- PLA2G4C (phospholipase A2 group IVC)
- PLA2G4D (phospholipase A2 group IVD)
- PLA2G4E (phospholipase A2 group IVE)
- PLA2G4F (phospholipase A2 group IVF)
- PLA2G5 (phospholipase A2 group V)
- PLA2G6 (phospholipase A2 group VI)
- PLB1 (phospholipase B1)
- PLCD3 (phospholipase C delta 3)
- PLD1 (phospholipase D1)
- PLD2 (phospholipase D2)
- PLD3 (phospholipase D family member 3)
- PLD4 (phospholipase D family member 4)
- PLD6 (phospholipase D family member 6)
- PLSCR1 (phospholipid scramblase 1)
- PLSCR2 (phospholipid scramblase 2)
- PLSCR3 (phospholipid scramblase 3)
- PLSCR4 (phospholipid scramblase 4)
- PLSCR5 (phospholipid scramblase family member 5)
- PLTP (phospholipid transfer protein)
- PNPLA6 (patatin like domain 6, lysophospholipase)
- PTDSS1 (phosphatidylserine synthase 1)
- SCGB1A1 (secretoglobin family 1A member 1)
- SGMS1 (sphingomyelin synthase 1)
- SGMS2 (sphingomyelin synthase 2)
